oxidative single-stranded DNA demethylation (GO:0035552)
Mus musculus, miEAA, GO Annotations indirect mature

microRNAs (18):
- mmu-miR-1942
- mmu-miR-297a-5p
- mmu-miR-297b-5p
- mmu-miR-297c-5p
- mmu-miR-329-3p
- mmu-miR-343
- mmu-miR-3473c
- mmu-miR-362-3p
- mmu-miR-466b-5p
- mmu-miR-466c-5p
- mmu-miR-466f-3p
- mmu-miR-466i-3p
- mmu-miR-466o-5p
- mmu-miR-466q
- mmu-miR-467f
- mmu-miR-511-3p
- mmu-miR-669c-3p
- mmu-miR-6908-3p
